Phenotype: increased susceptibility to autoimmune hemolytic anemia
Species: Mus musculus
Database: Mouse Genome Informatics, Mammalian Phenotype annotations of single-gene genotypes
Description: greater likelihood that an organism will develop an abnormality of the immune system that destroys red blood cells (hemolysis) prematurely
Identifier: MP:0004827
Synonyms: decreased resistance to autoimmune hemolytic anaemia; decreased resistance to autoimmune hemolytic anemia; decreased resistance to idiopathic autoimmune hemolytic anaemia (AIHA); decreased resistance to idiopathic autoimmune hemolytic anemia (AIHA); decreased resistance to immune mediated hemolytic anaemia (IMHA); decreased resistance to immune mediated hemolytic anemia (IMHA)
Parent terms: is a hemolytic anemia; is a increased susceptibility to autoimmune disorder

Genes whose perturbation gives this phenotype (3):
- Il2 (interleukin 2): Il2<tm1Hor>/Il2<tm1Hor> PMID:7489743
- Il2rb (interleukin 2 receptor, beta chain): Il2rb<tm1Mak>/Il2rb<tm1Mak> PMID:7770771; Il2rb<tm1Mak>/Il2rb<tm1Mak> PMID:12196288
- Lat (linker for activation of T cells): Lat<tm1.1Mal>/Lat<tm1.1Mal> PMID:16887989
